Gene set: hereditary nonpolyposis colon cancer.
Species: Homo sapiens
Database: Harmonizome dataset GAD Gene-Disease Associations
Description: Hereditary nonpolyposis colon cancer (HNPCC) is a cancer-predisposing condition characterized by the development of colorectal cancer (CRC), endometrial cancer, and various other cancers (such as malignant epithelial tumor of ovary, gastric, biliary tract, small bowel, and urinay tract cancer) that are frequently diagnosed at an early age. Two types of HNPCC have been reported: Muir-Torre syndrome and non-polyposis Turcot syndrome (see these terms). (Orphanet Rare Disease Ontology, Orphanet_144)
Set type: disease
Association: gene-disease associations curated from genetic association studies
Measurement: genetic association by data aggregation from genome-wide association and other genetic association studies

Genes (1):
MSH2
